# orexin receptor activity

Organism: Canis lupus familiaris
Source: Gene Ontology annotations
Aspect: molecular function
Evidence codes: IBA biological aspect of ancestor; IDA direct assay; IEA electronic annotation; ISS sequence or structural similarity

Combining with orexin to initiate a change in cell activity.

Genes annotated directly (2):
- HCRTR1 (hypocretin receptor 1): enables, IEA
- HCRTR2 (hypocretin receptor 2): enables, IDA PMID:11282968; IEA; ISS; IBA

Identifier: GO:0016499
Parent terms: is a G protein-coupled peptide receptor activity
